Kinase: FES (FES proto-oncogene, tyrosine kinase)
Species: Homo sapiens
Database: KEA3, Cheng.PPI library
Content: binding partners compiled by Cheng and colleagues

Interacting proteins (31):
ABI1 BCAR1 BCR CSF2RB DOK1 DPYSL5 EGFR EZR FKBP4 HSH2D HSP90AA1 HSPA4 IL4R IRS1 IRS2 JAK1 JAK2 JAK3 MDFI NEDD4 PDE4DIP PIK3R1 PLXNA1 POT1 PSMD13
PTGES3 RASA1 RASA3 S100A9 ZNF746 ZNF775
